femur
Drosophila melanogaster, Alliance of Genome Resources curated wild-type expression

Large, third most proximal segment of the adult leg. It is located between the trochanter and the tibia.

Identifier: FBbt:00004644
Parent terms: is a segment of leg
Child terms with annotated genes: prothoracic femur (6); mesothoracic femur (6); metathoracic femur (6); femoral chordotonal organ (16); femoral campaniform sensillum (2)

Genes expressed here (14):
- per (period): (adult stage, in situ reporter) PMID:19874792
- nan (nanchung): (adult stage, in situ reporter) PMID:19874792
- nompA (no mechanoreceptor potential A): (adult stage, in situ reporter) PMID:19874792
- Lk (Leucokinin): (adult stage, immunohistochemistry) PMID:19941006; (adult stage, in situ reporter) PMID:19941006
- Dll (Distal-less): (adult stage, in situ reporter) PMID:9303541
- ppk19 (pickpocket 19): (adult stage, in situ reporter) PMID:12848938
- VGlut (Vesicular glutamate transporter): (adult stage, in situ reporter) PMID:26926907
- fru (fruitless): (adult stage, in situ reporter) PMID:15211467
- NaCP60E (Na channel protein 60E): (adult stage, immunohistochemistry) PMID:12488978
- E(spl)m8-HLH (Enhancer of split m8, helix-loop-helix): (third instar larval stage, in situ reporter) PMID:10357942
- Gr28b (Gustatory receptor 28b): (adult stage, in situ reporter) PMID:23925112
- ppk11 (pickpocket 11): (adult stage, in situ reporter) PMID:12848938
- grn (grain): (prepupal stage, RNA in situ) PMID:11044401
- pain (painless): (adult stage, in situ reporter) PMID:17081265

Further genes annotated to more specific terms (13):
- Trpgamma (Transient receptor potential cation channel gamma)
- tilB (touch insensitive larva B)
- Dnai2 (dynein, axonemal, intermediate chain 2)
- smid (smallminded)
- Calx (Na/Ca-exchange protein)
- Tusp (tusp)
- sens (senseless)
- ktub (king tubby)
- ato (atonal)
- Root (Rootletin)
- cato (cousin of atonal)
- Dnah3 (dynein, axonemal, heavy chain 3)
- pyx (pyrexia)
